# Steroid hormone biosynthesis

Organism: Homo sapiens
Source: miEAA, KEGG mature

microRNAs (531):
hsa-let-7b-5p, hsa-let-7f-5p, hsa-miR-1-3p, hsa-miR-100-5p, hsa-miR-101-3p, hsa-miR-103b, hsa-miR-106a-5p, hsa-miR-1205, hsa-miR-1206, hsa-miR-1207-3p, hsa-miR-122-5p, hsa-miR-1227-3p, hsa-miR-1229-3p, hsa-miR-1231, hsa-miR-1233-5p, hsa-miR-1238-5p, hsa-miR-124-3p, hsa-miR-1247-3p, hsa-miR-1248, hsa-miR-1255a, hsa-miR-1255b-5p, hsa-miR-125b-2-3p, hsa-miR-1262, hsa-miR-1264, hsa-miR-1266-3p,
hsa-miR-1267, hsa-miR-127-5p, hsa-miR-1273h-5p, hsa-miR-1275, hsa-miR-1277-5p, hsa-miR-1287-3p, hsa-miR-1288-5p, hsa-miR-129-5p, hsa-miR-1292-3p, hsa-miR-1293, hsa-miR-1296-5p, hsa-miR-1298-5p, hsa-miR-1302, hsa-miR-1304-3p, hsa-miR-1307-3p, hsa-miR-130a-5p, hsa-miR-130b-5p, hsa-miR-132-3p, hsa-miR-133a-3p, hsa-miR-139-3p, hsa-miR-141-3p, hsa-miR-141-5p, hsa-miR-142-3p, hsa-miR-1470, hsa-miR-147a,
hsa-miR-148a-5p, hsa-miR-148b-3p, hsa-miR-148b-5p, hsa-miR-149-3p, hsa-miR-155-5p, hsa-miR-15a-5p, hsa-miR-15b-5p, hsa-miR-16-5p, hsa-miR-17-5p, hsa-miR-181a-2-3p, hsa-miR-181a-5p, hsa-miR-1827, hsa-miR-185-5p, hsa-miR-187-5p, hsa-miR-1908-3p, hsa-miR-190a-3p, hsa-miR-191-5p, hsa-miR-1910-3p, hsa-miR-1914-3p, hsa-miR-1915-3p, hsa-miR-192-5p, hsa-miR-193b-3p, hsa-miR-193b-5p, hsa-miR-195-5p, hsa-miR-196a-3p,
hsa-miR-1972, hsa-miR-199a-3p, hsa-miR-199a-5p, hsa-miR-199b-3p, hsa-miR-19b-3p, hsa-miR-200a-3p, hsa-miR-200b-3p, hsa-miR-200c-3p, hsa-miR-200c-5p, hsa-miR-204-3p, hsa-miR-204-5p, hsa-miR-205-3p, hsa-miR-205-5p, hsa-miR-208a-5p, hsa-miR-208b-5p, hsa-miR-210-3p, hsa-miR-211-5p, hsa-miR-2110, hsa-miR-2113, hsa-miR-2115-5p, hsa-miR-2116-5p, hsa-miR-2117, hsa-miR-214-3p, hsa-miR-215-5p, hsa-miR-216a-5p,
hsa-miR-216b-5p, hsa-miR-219a-2-3p, hsa-miR-219b-3p, hsa-miR-22-5p, hsa-miR-221-3p, hsa-miR-221-5p, hsa-miR-222-5p, hsa-miR-223-5p, hsa-miR-2276-3p, hsa-miR-2392, hsa-miR-23a-3p, hsa-miR-23a-5p, hsa-miR-23b-3p, hsa-miR-23b-5p, hsa-miR-23c, hsa-miR-24-3p, hsa-miR-25-5p, hsa-miR-26b-3p, hsa-miR-26b-5p, hsa-miR-27a-3p, hsa-miR-27b-3p, hsa-miR-28-5p, hsa-miR-296-3p, hsa-miR-297, hsa-miR-298,
hsa-miR-29a-5p, hsa-miR-302f, hsa-miR-30a-3p, hsa-miR-30b-3p, hsa-miR-30c-1-3p, hsa-miR-30c-2-3p, hsa-miR-30d-3p, hsa-miR-30e-3p, hsa-miR-3120-5p, hsa-miR-3121-5p, hsa-miR-3123, hsa-miR-3127-5p, hsa-miR-3128, hsa-miR-3129-3p, hsa-miR-3129-5p, hsa-miR-3139, hsa-miR-3147, hsa-miR-3148, hsa-miR-3149, hsa-miR-3150a-3p, hsa-miR-3153, hsa-miR-3160-3p, hsa-miR-3161, hsa-miR-3163, hsa-miR-3165,
hsa-miR-3170, hsa-miR-3191-5p, hsa-miR-3192-5p, hsa-miR-3200-5p, hsa-miR-328-5p, hsa-miR-329-3p, hsa-miR-335-3p, hsa-miR-335-5p, hsa-miR-340-3p, hsa-miR-340-5p, hsa-miR-342-5p, hsa-miR-3611, hsa-miR-3613-3p, hsa-miR-3614-5p, hsa-miR-3619-5p, hsa-miR-362-3p, hsa-miR-363-5p, hsa-miR-3650, hsa-miR-3651, hsa-miR-3658, hsa-miR-3664-5p, hsa-miR-367-5p, hsa-miR-3677-5p, hsa-miR-3680-3p, hsa-miR-3689a-3p,
hsa-miR-3689b-3p, hsa-miR-3689c, hsa-miR-3689d, hsa-miR-3690, hsa-miR-3714, hsa-miR-371b-5p, hsa-miR-373-5p, hsa-miR-374c-5p, hsa-miR-376c-3p, hsa-miR-377-5p, hsa-miR-378a-3p, hsa-miR-381-3p, hsa-miR-382-3p, hsa-miR-383-3p, hsa-miR-3918, hsa-miR-3919, hsa-miR-3925-5p, hsa-miR-3928-5p, hsa-miR-3929, hsa-miR-3941, hsa-miR-3974, hsa-miR-3976, hsa-miR-409-3p, hsa-miR-412-3p, hsa-miR-422a,
hsa-miR-424-5p, hsa-miR-4252, hsa-miR-4254, hsa-miR-4259, hsa-miR-4261, hsa-miR-4267, hsa-miR-4268, hsa-miR-4271, hsa-miR-4273, hsa-miR-4280, hsa-miR-4281, hsa-miR-4282, hsa-miR-4284, hsa-miR-4287, hsa-miR-4288, hsa-miR-429, hsa-miR-4294, hsa-miR-4298, hsa-miR-4306, hsa-miR-4311, hsa-miR-4314, hsa-miR-4318, hsa-miR-4326, hsa-miR-433-3p, hsa-miR-4418,
hsa-miR-4423-5p, hsa-miR-4425, hsa-miR-4433a-3p, hsa-miR-4433b-3p, hsa-miR-4436b-5p, hsa-miR-4438, hsa-miR-4446-5p, hsa-miR-4455, hsa-miR-4457, hsa-miR-4466, hsa-miR-4474-3p, hsa-miR-4477a, hsa-miR-4478, hsa-miR-4481, hsa-miR-4483, hsa-miR-4484, hsa-miR-4487, hsa-miR-4494, hsa-miR-4496, hsa-miR-450a-2-3p, hsa-miR-450b-5p, hsa-miR-4512, hsa-miR-4514, hsa-miR-452-5p, hsa-miR-4524a-3p,
hsa-miR-4524a-5p, hsa-miR-4524b-5p, hsa-miR-4534, hsa-miR-4537, hsa-miR-455-3p, hsa-miR-4638-5p, hsa-miR-4643, hsa-miR-4644, hsa-miR-4645-3p, hsa-miR-4646-5p, hsa-miR-4649-3p, hsa-miR-4650-5p, hsa-miR-4651, hsa-miR-4662a-5p, hsa-miR-4664-5p, hsa-miR-4665-3p, hsa-miR-4665-5p, hsa-miR-4666b, hsa-miR-4667-3p, hsa-miR-4676-3p, hsa-miR-4677-3p, hsa-miR-4677-5p, hsa-miR-4679, hsa-miR-4680-5p, hsa-miR-4684-5p,
hsa-miR-4685-3p, hsa-miR-4691-5p, hsa-miR-4692, hsa-miR-4693-5p, hsa-miR-4698, hsa-miR-4701-3p, hsa-miR-4704-5p, hsa-miR-4705, hsa-miR-4709-3p, hsa-miR-4722-5p, hsa-miR-4725-3p, hsa-miR-4726-3p, hsa-miR-4728-5p, hsa-miR-4729, hsa-miR-4731-5p, hsa-miR-4745-5p, hsa-miR-4753-3p, hsa-miR-4755-5p, hsa-miR-4756-3p, hsa-miR-4758-5p, hsa-miR-4762-5p, hsa-miR-4768-3p, hsa-miR-4768-5p, hsa-miR-4771, hsa-miR-4772-3p,
hsa-miR-4778-3p, hsa-miR-4780, hsa-miR-4786-5p, hsa-miR-4789-5p, hsa-miR-4793-3p, hsa-miR-4793-5p, hsa-miR-4794, hsa-miR-4795-5p, hsa-miR-4797-5p, hsa-miR-485-5p, hsa-miR-488-3p, hsa-miR-488-5p, hsa-miR-492, hsa-miR-494-3p, hsa-miR-497-5p, hsa-miR-5000-5p, hsa-miR-5006-3p, hsa-miR-5007-5p, hsa-miR-500a-3p, hsa-miR-500a-5p, hsa-miR-501-3p, hsa-miR-501-5p, hsa-miR-5010-3p, hsa-miR-5011-3p, hsa-miR-5011-5p,
hsa-miR-502-3p, hsa-miR-503-5p, hsa-miR-504-3p, hsa-miR-507, hsa-miR-508-5p, hsa-miR-5088-3p, hsa-miR-509-3-5p, hsa-miR-509-5p, hsa-miR-510-3p, hsa-miR-510-5p, hsa-miR-511-3p, hsa-miR-511-5p, hsa-miR-512-5p, hsa-miR-513a-5p, hsa-miR-513b-5p, hsa-miR-515-5p, hsa-miR-516a-3p, hsa-miR-516b-3p, hsa-miR-5186, hsa-miR-5187-5p, hsa-miR-518a-5p, hsa-miR-518c-3p, hsa-miR-5192, hsa-miR-5193, hsa-miR-5194,
hsa-miR-524-3p, hsa-miR-525-3p, hsa-miR-527, hsa-miR-539-5p, hsa-miR-541-5p, hsa-miR-542-3p, hsa-miR-545-5p, hsa-miR-548an, hsa-miR-548aw, hsa-miR-548c-3p, hsa-miR-548e-5p, hsa-miR-548u, hsa-miR-557, hsa-miR-558, hsa-miR-5583-5p, hsa-miR-5584-3p, hsa-miR-567, hsa-miR-568, hsa-miR-5690, hsa-miR-5692a, hsa-miR-5696, hsa-miR-5698, hsa-miR-571, hsa-miR-574-5p, hsa-miR-598-5p,
hsa-miR-599, hsa-miR-603, hsa-miR-608, hsa-miR-6083, hsa-miR-6086, hsa-miR-6134, hsa-miR-615-5p, hsa-miR-616-5p, hsa-miR-6165, hsa-miR-619-5p, hsa-miR-623, hsa-miR-624-5p, hsa-miR-627-3p, hsa-miR-632, hsa-miR-633, hsa-miR-646, hsa-miR-6499-3p, hsa-miR-6501-3p, hsa-miR-6501-5p, hsa-miR-6502-3p, hsa-miR-6506-5p, hsa-miR-6509-3p, hsa-miR-651-3p, hsa-miR-6511a-5p, hsa-miR-6511b-5p,
hsa-miR-6512-3p, hsa-miR-6516-5p, hsa-miR-655-3p, hsa-miR-655-5p, hsa-miR-656-3p, hsa-miR-660-3p, hsa-miR-663b, hsa-miR-664a-5p, hsa-miR-665, hsa-miR-670-3p, hsa-miR-6720-5p, hsa-miR-6728-3p, hsa-miR-6729-3p, hsa-miR-6731-5p, hsa-miR-6733-5p, hsa-miR-6736-5p, hsa-miR-6737-5p, hsa-miR-6738-5p, hsa-miR-6739-5p, hsa-miR-6741-3p, hsa-miR-6745, hsa-miR-6746-5p, hsa-miR-6747-5p, hsa-miR-6748-5p, hsa-miR-6749-3p,
hsa-miR-675-5p, hsa-miR-6751-5p, hsa-miR-6754-3p, hsa-miR-6756-5p, hsa-miR-6757-5p, hsa-miR-6758-3p, hsa-miR-6758-5p, hsa-miR-6760-3p, hsa-miR-6763-5p, hsa-miR-6764-5p, hsa-miR-6766-5p, hsa-miR-6768-3p, hsa-miR-6769a-5p, hsa-miR-6769b-5p, hsa-miR-6771-3p, hsa-miR-6771-5p, hsa-miR-6778-5p, hsa-miR-6779-5p, hsa-miR-6780a-5p, hsa-miR-6780b-3p, hsa-miR-6780b-5p, hsa-miR-6785-5p, hsa-miR-6788-5p, hsa-miR-6792-3p, hsa-miR-6793-3p,
hsa-miR-6795-5p, hsa-miR-6799-5p, hsa-miR-6803-5p, hsa-miR-6804-3p, hsa-miR-6806-3p, hsa-miR-6807-5p, hsa-miR-6808-5p, hsa-miR-6809-3p, hsa-miR-6810-5p, hsa-miR-6811-5p, hsa-miR-6812-5p, hsa-miR-6818-5p, hsa-miR-6819-5p, hsa-miR-6827-3p, hsa-miR-6830-3p, hsa-miR-6832-3p, hsa-miR-6833-3p, hsa-miR-6837-3p, hsa-miR-6838-5p, hsa-miR-6840-3p, hsa-miR-6841-3p, hsa-miR-6849-3p, hsa-miR-6851-5p, hsa-miR-6853-3p, hsa-miR-6855-5p,
hsa-miR-6856-5p, hsa-miR-6857-5p, hsa-miR-6867-5p, hsa-miR-6874-3p, hsa-miR-6875-3p, hsa-miR-6878-5p, hsa-miR-6880-5p, hsa-miR-6883-5p, hsa-miR-6884-5p, hsa-miR-6885-3p, hsa-miR-6885-5p, hsa-miR-6887-5p, hsa-miR-6888-3p, hsa-miR-6888-5p, hsa-miR-6890-3p, hsa-miR-6890-5p, hsa-miR-6892-3p, hsa-miR-6893-5p, hsa-miR-6895-5p, hsa-miR-708-5p, hsa-miR-7106-5p, hsa-miR-7108-5p, hsa-miR-7109-5p, hsa-miR-7155-5p, hsa-miR-7156-5p,
hsa-miR-7160-3p, hsa-miR-7160-5p, hsa-miR-7161-5p, hsa-miR-7162-5p, hsa-miR-744-3p, hsa-miR-759, hsa-miR-761, hsa-miR-766-3p, hsa-miR-7703, hsa-miR-7705, hsa-miR-7847-3p, hsa-miR-7848-3p, hsa-miR-7977, hsa-miR-8063, hsa-miR-8066, hsa-miR-8068, hsa-miR-8073, hsa-miR-8082, hsa-miR-8084, hsa-miR-8085, hsa-miR-8485, hsa-miR-873-5p, hsa-miR-874-3p, hsa-miR-887-5p, hsa-miR-890,
hsa-miR-892a, hsa-miR-892c-3p, hsa-miR-92a-3p, hsa-miR-936, hsa-miR-940, hsa-miR-98-5p
